# methylmalonic acidemia cblA type

Organism: Rattus norvegicus
Source: Rat Genome Database disease ontology annotations
Evidence codes: ISO sequence orthology

A methylmalonic acidemia characterized by autosomal recessive inheritance, defects in the synthesis of AdoCbl, vitamin B12 therapy responsiveness and that has material basis in homozygous or compound heterozygous mutation in the MMAA gene on chromosome 4q31.

Genes annotated directly (1):
- Mmaa (metabolism of cobalamin associated A): ISO from CTD; ISO from OMIM; ISO from ClinVar PMID:12438653

Identifier: DOID:0060742
Synonyms: cblA methylmalonic acidemia; cobalamin A disease; MACA; methylmalonic acidemia cb1A type; methylmalonic acidemia due to methylmalonyl-CoA mutase deficiency; methylmalonic aciduria (cobalamin deficiency) cblA type
Parent terms: is a methylmalonic acidemia
